Organism: Drosophila melanogaster
Source: Gene Ontology annotations
Aspect: biological process
Evidence codes: NAS non-traceable author statement

Genes annotated directly (9):
- CSN3 (COP9 signalosome subunit 3): involved in, NAS PMID:10531038
- CSN5 (COP9 signalosome subunit 5): involved in, NAS PMID:10531038
- CSN4 (COP9 signalosome subunit 4): involved in, NAS PMID:10531038
- CSN8 (COP9 signalosome subunit 8): involved in, NAS PMID:10531038
- CSN1a (COP9 signalosome subunit 1a): involved in, NAS PMID:10531038
- CSN7 (COP9 signalosome subunit 7): involved in, NAS PMID:10531038
- CSN1b (COP9 signalosome subunit 1b): involved in, NAS PMID:10531038
- CSN6 (COP9 signalosome subunit 6): involved in, NAS PMID:10531038
- alien (alien): involved in, NAS PMID:10531038

Complexes and other annotated entities (2):
- COP9 signalosome complex: involved in, NAS PMID:10531038
- COP9 signalosome complex, testis-specific variant: involved in, NAS PMID:10531038

Further genes annotated to more specific terms (4):
SCCRO, SCCRO4, Cand1, SCCRO3

GO term: regulation of protein neddylation
Any process that modulates the frequency, rate or extent of protein neddylation.
Identifier: GO:2000434
Synonyms: regulation of RUB1-protein conjugation
Parent terms: is a regulation of protein modification by small protein conjugation or removal
Regulates: regulates protein neddylation
Child terms with annotated genes: negative regulation of protein neddylation (2); positive regulation of protein neddylation (3)
